Disease: Pure Gonadal Dysgenesis, 46, XX
Species: Homo sapiens
Database: DisGeNET, curated associations
UMLS: C0685837
Class: Congenital Abnormality

Associated genes (8):
- NR5A1 (nuclear receptor subfamily 5 group A member 1): score 0.50; CTD, ORPHANET; 1 papers
- MRPS22 (mitochondrial ribosomal protein S22): score 0.40; ORPHANET; 1 papers
- FSHR (follicle stimulating hormone receptor): score 0.31; ORPHANET; 3 papers
- BMP15 (bone morphogenetic protein 15): score 0.30; ORPHANET; 1 papers
- SPIDR (scaffold protein involved in DNA repair): score 0.30; ORPHANET; 1 papers
- PSMC3IP (PSMC3 interacting protein): score 0.30; ORPHANET; 1 papers
- NUP107 (nucleoporin 107): score 0.30; ORPHANET; 1 papers
- POLR3H (RNA polymerase III subunit H): score 0.30; ORPHANET; 1 papers
